Griscelli syndrome type 2
Xenopus laevis, Alliance of Genome Resources disease annotations

A Griscelli syndrome characterized by silvery gray sheen of the hair, hypopigmentation of the skin and immunodeficiency with or without neurologic impairment that has material basis in mutation in the RAB27A gene on chromosome 15q21.3.

Identifier: DOID:0060833
Synonyms: Griscelli-Prunieras syndrome type 2; Griscelli-Pruniéras syndrome type 2; Griscelli syndrome with hemophagocytic syndrome; GS2; hypopigmentation-immunodeficiency with or without neurologic impairment syndrome; PAID syndrome
Parent terms: is a Griscelli syndrome
Evidence codes: IEA electronic annotation

Associated genes (2):
- rab27a.L (RAB27A, member RAS oncogene family L homeolog): implicated via orthology, IEA based on RAB27A (Hsa)
- rab27a.S (RAB27A, member RAS oncogene family S homeolog): implicated via orthology, IEA based on RAB27A (Hsa)
